Organism: Homo sapiens
Source: MSigDB 2026.2.Hs, GO molecular function

Members (10):
ATM, PIK3C2A, PIK3C2B, PIK3C2G, PIK3C3, PIK3CA, PIK3CB, PIK3CD, PIK3CG, PIK3R3

Gene list: GOMF_1_PHOSPHATIDYLINOSITOL_3_KINASE_ACTIVITY
1-phosphatidylinositol-3-kinase activity
Exact source: GO:0016303
